# pheromone response MAPK cascade

Organism: Candida albicans SC5314
Source: Gene Ontology annotations
Aspect: biological process
Evidence codes: IBA biological aspect of ancestor; IEA electronic annotation; IGI genetic interaction; IMP mutant phenotype; IPI physical interaction; ISA sequence alignment

A MAPK cascade containing at least the Fus3 MAP kinase. It starts with the activation of Ste20, a MAP4K, which activates Ste11, a MAP3K, which in turn activate Ste7, a MAP2K, which activates Fus3. The kinases in each tier phosphorylate and activate the kinases in the downstream tier. This MAPK cascade is triggered by a pheromone activating its G protein-coupled receptor, and results in cellular responses that lead to conjugation with cellular fusion.

Genes annotated directly (12):
- RAS1 (Ras family GTPase): acts upstream of or within, IEA
- STE4 (G protein subunit beta): acts upstream of or within, IMP PMID:18658257
- STE3 (Ste3p): acts upstream of or within, IEA | involved in, IBA
- CAG1 (guanine nucleotide-binding protein subunit alpha): acts upstream of or within, IMP PMID:18658257; IGI with SGD:S000001047 PMID:1569935 | involved in, IBA
- CST5 (Cst5p): acts upstream of or within, IMP PMID:21249169; IMP PMID:21221248; IGI with CGD:CAL0002805 PMID:21249169; IGI with CGD:CAL0005777, CGD:CAL0005756, CGD:CAL0005224 PMID:21221248; 2 more
- HST7 (mitogen-activated protein kinase kinase): acts upstream of or within, IMP PMID:12453220
- CEK2 (Cek2p): involved in, IBA
- FAR1 (cyclin-dependent protein serine/threonine kinase inhibiting protein): acts upstream of or within, IMP PMID:18346117; ISA PMID:18346117
- MDS3 (Mds3p): acts upstream of or within, IEA
- CEK1 (mitogen-activated serine/threonine-protein kinase): involved in, IBA
- STE2 (alpha-factor pheromone receptor): acts upstream of or within, IMP PMID:21998194 | involved in, IBA
- STE18 (Ste18p): acts upstream of or within, IMP PMID:24489040

Identifier: GO:0071507
Synonyms: conjugation with cellular fusion, MAPKKK cascade; MAPK cascade involved in conjugation with cellular fusion; MAPKKK cascade involved in conjugation with cellular fusion
Parent terms: is a MAPK cascade; part of conjugation with cellular fusion
